# negative regulation of mitophagy

Organism: Bos taurus
Source: Gene Ontology annotations
Aspect: biological process
Evidence codes: IEA electronic annotation

Any process that stops, prevents or reduces the frequency, rate or extent of mitophagy.

Genes annotated directly (2):
- FBXL4 (F-box and leucine rich repeat protein 4): involved in, IEA
- PPTC7 (protein phosphatase targeting COQ7): involved in, IEA

Identifier: GO:1901525
Synonyms: down regulation of macromitophagy; down-regulation of macromitophagy; downregulation of macromitophagy; negative regulation of macromitophagy
Parent terms: is a negative regulation of macroautophagy; is a regulation of mitophagy; is a negative regulation of autophagy of mitochondrion
Regulates: negatively regulates mitophagy
